# familial hyperinsulinemic hypoglycemia 8

Organism: Homo sapiens
Source: Rat Genome Database disease ontology annotations
Evidence codes: IAGP association of genotype and phenotype

A hyperinsulinemic hypoglycemia characterized by protein-related hypoglycemia and persistent mild hyperammonemia and that has material basis in homozygous mutation in the SLC25A36 gene on chromosome 3q23.

Genes annotated directly (1):
- SLC25A36 (solute carrier family 25 member 36): IAGP from ClinVar; IAGP from OMIM

Identifier: DOID:0081328
Synonyms: HHF8
Parent terms: is a autosomal recessive disease; is a hyperinsulinemic hypoglycemia
